toxin resistance: decreased (part 1 of 8)
Saccharomyces cerevisiae S288C, Saccharomyces Genome Database phenotype annotations

The level of resistance to toxins, poisonous compounds that are produced by cells or organisms.

Child terms with annotated genes: toxin resistance: decreased (alamethicin F50) (26); toxin resistance: decreased (Ala-Eth) (53); toxin resistance: decreased (trichothecin) (120)

Genes whose perturbation gives this phenotype (1191):
- YOL024W: null, systematic mutation set, α-synuclein, nonessential gene that, when deleted, leads to extreme sensitivity to low levels of α-syn that would PMID:28131822
- TTI2: conditional, classical genetics, permissive temperature (30°C) | htt103Q PMID:27172216
- GUP2: repressible, systematic mutation set, TDP-43; human RNA-binding protein that forms inclusions and aggregates in ALS disease models PMID:23104007
- STP1: overexpression, systematic mutation set, α-synuclein, overexpression enhances toxicity of α-syn PMID:28131822
- SWE1: null, homozygous diploid, systematic mutation set, cathelicidin KR20, a derivative of a human cationic antimicr PMID:23208710; null, systematic mutation set, Aβ42, decreased resistance to the toxicity of Aβ42, a 42 AA aggregate prone proteolytic product of the hum PMID:32054832
- SEI1: null, systematic mutation set, TDP-43; human RNA-binding protein that forms inclusions and aggregates in ALS disease models PMID:23104007; null, homozygous diploid, systematic mutation set, MUC7 12-mer, a derivative of a human cationic antimicrobial  PMID:23208710
- TEA1: null, systematic mutation set, HD53Q; Huntingtin protein, exon1 containing 53 polyglutamine repeats PMID:14657499
- PBP1: overexpression, systematic mutation set, TDP-43; human RNA-binding protein that forms inclusions and aggregates in ALS disease models PMID:24336168
- GYP1: conditional, systematic mutation set, permissive temperature (22°C) | Aβ42, decreased resistance to the toxicity of Aβ42, a 42 AA aggregate prone proteolytic product of the hum PMID:32054832; null, systematic mutation set, Aβ42, decreased resistance to the toxicity of Aβ42, a 42 AA aggregate prone proteolytic product of the hum PMID:32054832
- CSI2: null, systematic mutation set, α-synuclein, nonessential gene that, when deleted, leads to extreme sensitivity to low levels of α-syn that would PMID:28131822
- RAD52 (recombinase RAD52): null, classical genetics, Pichia acaciae killer toxin (PaT) PMID:17765020; null, homozygous diploid, systematic mutation set, K. lactis zymocin; partial growth inhibition on exposure to 66% zymocin; not inhibited by 33% zymoci PMID:19503795
- IRE1: null, classical genetics, Htt103Q; Huntingtin protein, exon1 containing 103 polyglutamine repeats PMID:19015277; null, systematic mutation set, Aβ42, decreased resistance to the toxicity of Aβ42, a 42 AA aggregate prone proteolytic product of the hum PMID:32054832
- RSC6 (Rsc6p): null, heterozygous diploid, systematic mutation set, MUC7 12-mer, a derivative of a human cationic antimicrobial  PMID:23208710; null, heterozygous diploid, systematic mutation set, cathelicidin KR20, a derivative of a human cationic antimicr PMID:23208710; null, heterozygous diploid, systematic mutation set, histatin 12-mer, a derivative of a human cationic antimicrob PMID:23208710; 1 more
- ARE2: null, homozygous diploid, systematic mutation set, cathelicidin KR20, a derivative of a human cationic antimicr PMID:23208710; null, homozygous diploid, systematic mutation set, lactoferricin amino acids 1-11, a derivative of a human cati PMID:23208710
- LSM8: null, heterozygous diploid, systematic mutation set, MUC7 12-mer, a derivative of a human cationic antimicrobial  PMID:23208710
- DBF2: null, homozygous diploid, systematic mutation set, K. lactis zymocin; complete growth inhibition on exposure to 33% zymocin PMID:19503795
- RIM21: null, homozygous diploid, competitive growth, MUC7 12-mer RKSYKCLHKRCR; cationic antimicrobial peptide derived from human salivary mucin PMID:19596888; null, homozygous diploid, systematic mutation set, MUC7 12-mer, a derivative of a human cationic antimicrobial  PMID:23208710; null, homozygous diploid, systematic mutation set, cathelicidin KR20, a derivative of a human cationic antimicr PMID:23208710; 2 more
- VIP1: conditional, systematic mutation set, permissive temperature (22°C) | Aβ42, decreased resistance to the toxicity of Aβ42, a 42 AA aggregate prone proteolytic product of the hum PMID:32054832
- TYS1: null, heterozygous diploid, systematic mutation set, MUC7 12-mer, a derivative of a human cationic antimicrobial  PMID:23208710
- EXO84: conditional, systematic mutation set, permissive temperature (22°C) | Aβ42, decreased resistance to the toxicity of Aβ42, a 42 AA aggregate prone proteolytic product of the hum PMID:32054832
- MRPL39: null, systematic mutation set, TDP-43; human RNA-binding protein that forms inclusions and aggregates in ALS disease models PMID:23104007
- YMR187C: null, systematic mutation set, α-synuclein, nonessential gene that, when deleted, leads to extreme sensitivity to low levels of α-syn that would PMID:28131822
- WBP1 (dolichyl-diphosphooligosaccharide-protein glycotransferase): conditional, systematic mutation set, permissive temperature (22°C) | Aβ42, decreased resistance to the toxicity of Aβ42, a 42 AA aggregate prone proteolytic product of the hum PMID:32054832
- YOR200W: null, homozygous diploid, systematic mutation set, K. lactis zymocin; complete growth inhibition on exposure to 66% zymocin PMID:19503795
- JID1: null, homozygous diploid, systematic mutation set, MUC7 12-mer, a derivative of a human cationic antimicrobial  PMID:23208710; null, homozygous diploid, systematic mutation set, lactoferricin amino acids 1-11, a derivative of a human cati PMID:23208710
- GGC1: null, homozygous diploid, systematic mutation set, K. lactis zymocin; complete growth inhibition on exposure to 33% zymocin PMID:19503795
- VPS53: null, systematic mutation set, Aβ42, decreased resistance to the toxicity of Aβ42, a 42 AA aggregate prone proteolytic product of the hum PMID:32054832
- VPS35 (retromer subunit VPS35): null, systematic mutation set, α-synuclein, nonessential gene that, when deleted, leads to extreme sensitivity to low levels of α-syn that would PMID:28131822
- CYS3: null, systematic mutation set, A. fumigatus gliotoxin PMID:18212113
- GPI16: null, heterozygous diploid, systematic mutation set, histatin 12-mer, a derivative of a human cationic antimicrob PMID:23208710
- SIT4: null, homozygous diploid, systematic mutation set, K. lactis zymocin; complete growth inhibition on exposure to 66% zymocin PMID:19503795; null, homozygous diploid, systematic mutation set, MUC7 12-mer, a derivative of a human cationic antimicrobial  PMID:23208710; null, homozygous diploid, systematic mutation set, cathelicidin KR20, a derivative of a human cationic antimicr PMID:23208710; 2 more
- TPT1: conditional, systematic mutation set, permissive temperature (22°C) | Aβ42, decreased resistance to the toxicity of Aβ42, a 42 AA aggregate prone proteolytic product of the hum PMID:32054832
- SGF29: conditional, systematic mutation set, permissive temperature (22°C) | Aβ42, decreased resistance to the toxicity of Aβ42, a 42 AA aggregate prone proteolytic product of the hum PMID:32054832; null, systematic mutation set, Aβ42, decreased resistance to the toxicity of Aβ42, a 42 AA aggregate prone proteolytic product of the hum PMID:32054832
- SNT309 (Snt309p): null, homozygous diploid, competitive growth, MUC7 12-mer RKSYKCLHKRCR; cationic antimicrobial peptide derived from human salivary mucin PMID:19596888; repressible, systematic mutation set, TDP-43; human RNA-binding protein that forms inclusions and aggregates in ALS disease models PMID:23104007
- SCJ1: null, systematic mutation set, Aβ42, decreased resistance to the toxicity of Aβ42, a 42 AA aggregate prone proteolytic product of the hum PMID:32054832
- ELO3: null, classical genetics, alpha-synuclein PMID:21264320
- SRV2: conditional, systematic mutation set, permissive temperature (22°C) | Aβ42, decreased resistance to the toxicity of Aβ42, a 42 AA aggregate prone proteolytic product of the hum PMID:32054832
- CCT3: null, heterozygous diploid, systematic mutation set, MUC7 12-mer, a derivative of a human cationic antimicrobial  PMID:23208710
- TKL1 (transketolase TKL1): null, homozygous diploid, systematic mutation set, K. lactis zymocin; complete growth inhibition on exposure to 66% zymocin PMID:19503795
- MTC4: null, classical genetics, HD20Q; Huntingtin protein, exon1 containing 20 polyglutamine repeats PMID:14657499; null, systematic mutation set, HD53Q; Huntingtin protein, exon1 containing 53 polyglutamine repeats PMID:14657499
- ROM2: overexpression, systematic mutation set, TDP-43; human RNA-binding protein that forms inclusions and aggregates in ALS disease models PMID:24336168; overexpression, systematic mutation set, α-synuclein, overexpression enhances toxicity of α-syn PMID:28131822
- SWH1: null, classical genetics, alpha-synuclein PMID:21264320
- MTH1: overexpression, systematic mutation set, TDP-43; human RNA-binding protein that forms inclusions and aggregates in ALS disease models PMID:24336168
- MSE1: null, homozygous diploid, systematic mutation set, K. lactis zymocin; complete growth inhibition on exposure to 66% zymocin PMID:19503795
- APE3: null, homozygous diploid, systematic mutation set, MUC7 12-mer, a derivative of a human cationic antimicrobial  PMID:23208710; null, homozygous diploid, systematic mutation set, cathelicidin KR20, a derivative of a human cationic antimicr PMID:23208710; null, homozygous diploid, systematic mutation set, histatin 12-mer, a derivative of a human cationic antimicrob PMID:23208710; 1 more
- YGR151C: null, systematic mutation set, α-synuclein, nonessential gene that, when deleted, leads to extreme sensitivity to low levels of α-syn that would PMID:28131822
- TAG1: null, systematic mutation set, Aβ42, decreased resistance to the toxicity of Aβ42, a 42 AA aggregate prone proteolytic product of the hum PMID:32054832
- IRS4: null, systematic mutation set, Aβ42, decreased resistance to the toxicity of Aβ42, a 42 AA aggregate prone proteolytic product of the hum PMID:32054832
- SPT6: null, heterozygous diploid, systematic mutation set, MUC7 12-mer, a derivative of a human cationic antimicrobial  PMID:23208710
- SSN8: null, homozygous diploid, competitive growth, MUC7 12-mer RKSYKCLHKRCR; cationic antimicrobial peptide derived from human salivary mucin PMID:19596888; null, homozygous diploid, systematic mutation set, cathelicidin KR20, a derivative of a human cationic antimicr PMID:23208710; null, homozygous diploid, systematic mutation set, lactoferricin amino acids 1-11, a derivative of a human cati PMID:23208710; 1 more
- MUP1: null, classical genetics, HD20Q; Huntingtin protein, exon1 containing 20 polyglutamine repeats PMID:14657499; null, systematic mutation set, HD53Q; Huntingtin protein, exon1 containing 53 polyglutamine repeats PMID:14657499
- OPI8: null, systematic mutation set, alpha-synuclein PMID:14657499; null, systematic mutation set, Aβ42, decreased resistance to the toxicity of Aβ42, a 42 AA aggregate prone proteolytic product of the hum PMID:32054832
- YHC1 (Yhc1p): conditional, systematic mutation set, permissive temperature (22°C) | Aβ42, decreased resistance to the toxicity of Aβ42, a 42 AA aggregate prone proteolytic product of the hum PMID:32054832
- RPL26A: null, systematic mutation set, Aβ42, decreased resistance to the toxicity of Aβ42, a 42 AA aggregate prone proteolytic product of the hum PMID:32054832
- UTP9: null, heterozygous diploid, systematic mutation set, cathelicidin KR20, a derivative of a human cationic antimicr PMID:23208710; null, heterozygous diploid, systematic mutation set, histatin 12-mer, a derivative of a human cationic antimicrob PMID:23208710; null, heterozygous diploid, systematic mutation set, lactoferricin amino acids 1-11, a derivative of a human cati PMID:23208710
- YPL080C: null, systematic mutation set, Aβ42, decreased resistance to the toxicity of Aβ42, a 42 AA aggregate prone proteolytic product of the hum PMID:32054832
- RTS1: null, homozygous diploid, systematic mutation set, K. lactis zymocin; complete growth inhibition on exposure to 33% zymocin PMID:19503795; null, systematic mutation set, α-synuclein, nonessential gene that, when deleted, leads to extreme sensitivity to low levels of α-syn that would PMID:28131822; conditional, systematic mutation set, permissive temperature (22°C) | Aβ42, decreased resistance to the toxicity of Aβ42, a 42 AA aggregate prone proteolytic product of the hum PMID:32054832
- BRL1: repressible, systematic mutation set, TDP-43; human RNA-binding protein that forms inclusions and aggregates in ALS disease models PMID:23104007
- SSQ1: null, homozygous diploid, systematic mutation set, MUC7 12-mer, a derivative of a human cationic antimicrobial  PMID:23208710; null, classical genetics, Aβ42, increased resistance to Aβ42 toxicity, measured as a decrease in the percentage of dead cells or cel PMID:35373908
- TRS85: null, systematic mutation set, Aβ42, decreased resistance to the toxicity of Aβ42, a 42 AA aggregate prone proteolytic product of the hum PMID:32054832
- PYC1: null, systematic mutation set, Aβ42, decreased resistance to the toxicity of Aβ42, a 42 AA aggregate prone proteolytic product of the hum PMID:32054832
- DNL4: null, homozygous diploid, systematic mutation set, cathelicidin KR20, a derivative of a human cationic antimicr PMID:23208710
- SLG1: overexpression, systematic mutation set, TDP-43; human RNA-binding protein that forms inclusions and aggregates in ALS disease models PMID:24336168
- FTR1: null, homozygous diploid, systematic mutation set, lactoferricin amino acids 1-11, a derivative of a human cati PMID:23208710
- VPS34: null, homozygous diploid, systematic mutation set, K. lactis zymocin; complete growth inhibition on exposure to 33% zymocin PMID:19503795
- TCA17: null, homozygous diploid, systematic mutation set, lactoferricin amino acids 1-11, a derivative of a human cati PMID:23208710
- YFH7: null, homozygous diploid, systematic mutation set, histatin 12-mer, a derivative of a human cationic antimicrob PMID:23208710; null, homozygous diploid, systematic mutation set, lactoferricin amino acids 1-11, a derivative of a human cati PMID:23208710
- PWP1: null, heterozygous diploid, systematic mutation set, MUC7 12-mer, a derivative of a human cationic antimicrobial  PMID:23208710
- MKS1: null, homozygous diploid, systematic mutation set, MUC7 12-mer, a derivative of a human cationic antimicrobial  PMID:23208710; overexpression, systematic mutation set, α-synuclein, overexpression enhances toxicity of α-syn PMID:28131822
- VPS60: null, systematic mutation set, alpha-synuclein PMID:14657499
- ARG2: null, classical genetics, alpha-synuclein PMID:18772193
- EMC4: null, systematic mutation set, alpha-synuclein PMID:14657499
- RNH203: null, systematic mutation set, Aβ42, decreased resistance to the toxicity of Aβ42, a 42 AA aggregate prone proteolytic product of the hum PMID:32054832
- CRZ1: null, homozygous diploid, systematic mutation set, cathelicidin KR20, a derivative of a human cationic antimicr PMID:23208710; null, homozygous diploid, systematic mutation set, histatin 12-mer, a derivative of a human cationic antimicrob PMID:23208710; null, systematic mutation set, Aβ42, decreased resistance to the toxicity of Aβ42, a 42 AA aggregate prone proteolytic product of the hum PMID:32054832
- BRE4: null, systematic mutation set, α-synuclein, nonessential gene that, when deleted, leads to extreme sensitivity to low levels of α-syn that would PMID:28131822
- CYC1: null, classical genetics, Aβ42, increased resistance to Aβ42 toxicity, measured as a decrease in the percentage of dead cells or cel PMID:35373908
- RPL17A: null, heterozygous diploid, systematic mutation set, MUC7 12-mer, a derivative of a human cationic antimicrobial  PMID:23208710; null, heterozygous diploid, systematic mutation set, cathelicidin KR20, a derivative of a human cationic antimicr PMID:23208710; null, heterozygous diploid, systematic mutation set, histatin 12-mer, a derivative of a human cationic antimicrob PMID:23208710; 1 more
- YOL106W: null, systematic mutation set, Aβ42, decreased resistance to the toxicity of Aβ42, a 42 AA aggregate prone proteolytic product of the hum PMID:32054832
- YPK2: null, classical genetics, alpha-synuclein PMID:18634833; overexpression, systematic mutation set, α-synuclein, overexpression enhances toxicity of α-syn PMID:28131822
- ARP5: null, homozygous diploid, systematic mutation set, K. lactis zymocin; complete growth inhibition on exposure to 66% zymocin PMID:19503795
- VPS70: null, classical genetics, HD20Q; Huntingtin protein, exon1 containing 20 polyglutamine repeats PMID:14657499; null, systematic mutation set, HD53Q; Huntingtin protein, exon1 containing 53 polyglutamine repeats PMID:14657499
- YOR296W: null, systematic mutation set, α-synuclein, nonessential gene that, when deleted, leads to extreme sensitivity to low levels of α-syn that would PMID:28131822
- PHO23: null, systematic mutation set, α-synuclein, nonessential gene that, when deleted, leads to extreme sensitivity to low levels of α-syn that would PMID:28131822
- POL31: conditional, systematic mutation set, permissive temperature (22°C) | Aβ42, decreased resistance to the toxicity of Aβ42, a 42 AA aggregate prone proteolytic product of the hum PMID:32054832
- IRC21: null, systematic mutation set, Aβ42, decreased resistance to the toxicity of Aβ42, a 42 AA aggregate prone proteolytic product of the hum PMID:32054832
- TPK1: null, homozygous diploid, systematic mutation set, cathelicidin KR20, a derivative of a human cationic antimicr PMID:23208710
- CIN8: null, systematic mutation set, Aβ42, decreased resistance to the toxicity of Aβ42, a 42 AA aggregate prone proteolytic product of the hum PMID:32054832
- YIL001W: null, homozygous diploid, systematic mutation set, cathelicidin KR20, a derivative of a human cationic antimicr PMID:23208710
- IMP2: null, systematic mutation set, α-synuclein, nonessential gene that, when deleted, leads to extreme sensitivity to low levels of α-syn that would PMID:28131822
- RPL15B: null, homozygous diploid, systematic mutation set, MUC7 12-mer, a derivative of a human cationic antimicrobial  PMID:23208710
- TSR2 (Tsr2p): null, homozygous diploid, systematic mutation set, K. lactis zymocin; complete growth inhibition on exposure to 66% zymocin PMID:19503795
- ELP4: null, homozygous diploid, systematic mutation set, cathelicidin KR20, a derivative of a human cationic antimicr PMID:23208710; null, homozygous diploid, systematic mutation set, lactoferricin amino acids 1-11, a derivative of a human cati PMID:23208710
- CNE1: overexpression, systematic mutation set, α-synuclein, overexpression enhances toxicity of α-syn PMID:28131822; null, systematic mutation set, Aβ42, decreased resistance to the toxicity of Aβ42, a 42 AA aggregate prone proteolytic product of the hum PMID:32054832
- TMA46: null, homozygous diploid, systematic mutation set, cathelicidin KR20, a derivative of a human cationic antimicr PMID:23208710; null, homozygous diploid, systematic mutation set, histatin 12-mer, a derivative of a human cationic antimicrob PMID:23208710; null, homozygous diploid, systematic mutation set, lactoferricin amino acids 1-11, a derivative of a human cati PMID:23208710
- APE2: null, systematic mutation set, alpha-synuclein PMID:14657499
- GSP1: null, heterozygous diploid, systematic mutation set, histatin 12-mer, a derivative of a human cationic antimicrob PMID:23208710
- YIP1: conditional, systematic mutation set, permissive temperature (22°C) | Aβ42, decreased resistance to the toxicity of Aβ42, a 42 AA aggregate prone proteolytic product of the hum PMID:32054832
- CCZ1: null, systematic mutation set, α-synuclein, nonessential gene that, when deleted, leads to extreme sensitivity to low levels of α-syn that would PMID:28131822
- ASK1: conditional, systematic mutation set, permissive temperature (22°C) | Aβ42, decreased resistance to the toxicity of Aβ42, a 42 AA aggregate prone proteolytic product of the hum PMID:32054832
- PEP7 (phosphatidylinositol-3-phosphate binding protein): null, homozygous diploid, competitive growth, MUC7 12-mer RKSYKCLHKRCR; cationic antimicrobial peptide derived from human salivary mucin PMID:19596888
- CTI6: null, systematic mutation set, α-synuclein, nonessential gene that, when deleted, leads to extreme sensitivity to low levels of α-syn that would PMID:28131822
- VMA7: null, homozygous diploid, systematic mutation set, K. lactis zymocin; complete growth inhibition on exposure to 66% zymocin PMID:19503795
- SVP26: overexpression, systematic mutation set, α-synuclein, overexpression enhances toxicity of α-syn PMID:28131822
- RPS13: null, heterozygous diploid, systematic mutation set, MUC7 12-mer, a derivative of a human cationic antimicrobial  PMID:23208710; null, heterozygous diploid, systematic mutation set, histatin 12-mer, a derivative of a human cationic antimicrob PMID:23208710
- CDC12 (septin CDC12): null, heterozygous diploid, systematic mutation set, MUC7 12-mer, a derivative of a human cationic antimicrobial  PMID:23208710; conditional, systematic mutation set, permissive temperature (22°C) | Aβ42, decreased resistance to the toxicity of Aβ42, a 42 AA aggregate prone proteolytic product of the hum PMID:32054832
- NOP58: null, heterozygous diploid, systematic mutation set, MUC7 12-mer, a derivative of a human cationic antimicrobial  PMID:23208710
- SAP155: null, classical genetics, K. lactis zymocin PMID:11779790; null, homozygous diploid, systematic mutation set, K. lactis zymocin; complete growth inhibition on exposure to 33% zymocin PMID:19503795; null, systematic mutation set, Aβ42, decreased resistance to the toxicity of Aβ42, a 42 AA aggregate prone proteolytic product of the hum PMID:32054832
- RAD54: null, homozygous diploid, systematic mutation set, K. lactis zymocin; complete growth inhibition on exposure to 66% zymocin PMID:19503795
- SEC24: conditional, systematic mutation set, permissive temperature (22°C) | Aβ42, decreased resistance to the toxicity of Aβ42, a 42 AA aggregate prone proteolytic product of the hum PMID:32054832
- KIN4: null, homozygous diploid, systematic mutation set, lactoferricin amino acids 1-11, a derivative of a human cati PMID:23208710
- SYS1: null, homozygous diploid, systematic mutation set, cathelicidin KR20, a derivative of a human cationic antimicr PMID:23208710; null, systematic mutation set, Aβ42, decreased resistance to the toxicity of Aβ42, a 42 AA aggregate prone proteolytic product of the hum PMID:32054832
- MBR1 (Mbr1p): overexpression, systematic mutation set, α-synuclein, overexpression enhances toxicity of α-syn PMID:28131822
- SAT4: overexpression, systematic mutation set, α-synuclein, overexpression enhances toxicity of α-syn PMID:28131822
- MOT1: conditional, systematic mutation set, permissive temperature (22°C) | Aβ42, decreased resistance to the toxicity of Aβ42, a 42 AA aggregate prone proteolytic product of the hum PMID:32054832
- MSF1 (phenylalanine--tRNA ligase): null, homozygous diploid, systematic mutation set, K. lactis zymocin; complete growth inhibition on exposure to 66% zymocin PMID:19503795
- YDL172C: null, systematic mutation set, Aβ42, decreased resistance to the toxicity of Aβ42, a 42 AA aggregate prone proteolytic product of the hum PMID:32054832
- XKS1: repressible, systematic mutation set, TDP-43; human RNA-binding protein that forms inclusions and aggregates in ALS disease models PMID:23104007
- ANP1: null, homozygous diploid, systematic mutation set, K. lactis zymocin; complete growth inhibition on exposure to 66% zymocin PMID:19503795
- CHD1: null, systematic mutation set, Aβ42, decreased resistance to the toxicity of Aβ42, a 42 AA aggregate prone proteolytic product of the hum PMID:32054832
- NMD2 (Nmd2p): null, systematic mutation set, α-synuclein, nonessential gene that, when deleted, leads to extreme sensitivity to low levels of α-syn that would PMID:28131822
- ARO10: null, systematic mutation set, α-synuclein, nonessential gene that, when deleted, leads to extreme sensitivity to low levels of α-syn that would PMID:28131822
- YMR114C: overexpression, systematic mutation set, α-synuclein, overexpression enhances toxicity of α-syn PMID:28131822
- CYC3 (holocytochrome c synthase CYC3): null, classical genetics, Aβ42, increased resistance to Aβ42 toxicity, measured as a decrease in the percentage of dead cells or cel PMID:35373908
- VPS4: null, systematic mutation set, Aβ42, decreased resistance to the toxicity of Aβ42, a 42 AA aggregate prone proteolytic product of the hum PMID:32054832
- YLR235C: null, homozygous diploid, systematic mutation set, K. lactis zymocin; complete growth inhibition on exposure to 33% zymocin PMID:19503795
- PEP3 (tethering complex subunit PEP3): null, homozygous diploid, systematic mutation set, K. lactis zymocin; complete growth inhibition on exposure to 33% zymocin PMID:19503795
- RPL16B: null, systematic mutation set, TDP-43; human RNA-binding protein that forms inclusions and aggregates in ALS disease models PMID:23104007
- TMA17: null, systematic mutation set, α-synuclein, nonessential gene that, when deleted, leads to extreme sensitivity to low levels of α-syn that would PMID:28131822
- SEC8: conditional, systematic mutation set, permissive temperature (22°C) | Aβ42, decreased resistance to the toxicity of Aβ42, a 42 AA aggregate prone proteolytic product of the hum PMID:32054832
- ZUO1: null, homozygous diploid, systematic mutation set, K. lactis zymocin; complete growth inhibition on exposure to 66% zymocin PMID:19503795
- DOC1: null, homozygous diploid, systematic mutation set, K. lactis zymocin; complete growth inhibition on exposure to 33% zymocin PMID:19503795
- SNF7: null, homozygous diploid, competitive growth, MUC7 12-mer RKSYKCLHKRCR; cationic antimicrobial peptide derived from human salivary mucin PMID:19596888; null, homozygous diploid, systematic mutation set, MUC7 12-mer, a derivative of a human cationic antimicrobial  PMID:23208710; null, homozygous diploid, systematic mutation set, cathelicidin KR20, a derivative of a human cationic antimicr PMID:23208710; 2 more
- RPL22A: null, homozygous diploid, systematic mutation set, K. lactis zymocin; complete growth inhibition on exposure to 33% zymocin PMID:19503795
- YDR154C: null, systematic mutation set, alpha-synuclein PMID:14657499
- SCS7: null, systematic mutation set, Aβ42, decreased resistance to the toxicity of Aβ42, a 42 AA aggregate prone proteolytic product of the hum PMID:32054832
- ATP4: null, classical genetics, Aβ42, increased resistance to Aβ42 toxicity, measured as a decrease in the percentage of dead cells or cel PMID:35373908
- DBF4: conditional, systematic mutation set, permissive temperature (22°C) | Aβ42, decreased resistance to the toxicity of Aβ42, a 42 AA aggregate prone proteolytic product of the hum PMID:32054832
- TPS2: null, homozygous diploid, systematic mutation set, MUC7 12-mer, a derivative of a human cationic antimicrobial  PMID:23208710; null, homozygous diploid, systematic mutation set, cathelicidin KR20, a derivative of a human cationic antimicr PMID:23208710; null, homozygous diploid, systematic mutation set, histatin 12-mer, a derivative of a human cationic antimicrob PMID:23208710; 2 more
- SND2: null, systematic mutation set, α-synuclein, nonessential gene that, when deleted, leads to extreme sensitivity to low levels of α-syn that would PMID:28131822; null, systematic mutation set, Aβ42, decreased resistance to the toxicity of Aβ42, a 42 AA aggregate prone proteolytic product of the hum PMID:32054832
- ACL1: null, systematic mutation set, alpha-synuclein PMID:14657499; null, homozygous diploid, systematic mutation set, lactoferricin amino acids 1-11, a derivative of a human cati PMID:23208710
- SDT1: null, systematic mutation set, HD53Q; Huntingtin protein, exon1 containing 53 polyglutamine repeats PMID:14657499; overexpression, systematic mutation set, α-synuclein, overexpression enhances toxicity of α-syn PMID:28131822
- XRN1 (chromatin-binding exonuclease XRN1): overexpression, systematic mutation set, TDP-43; human RNA-binding protein that forms inclusions and aggregates in ALS disease models PMID:24336168
- VMA2: null, homozygous diploid, systematic mutation set, K. lactis zymocin; complete growth inhibition on exposure to 33% zymocin PMID:19503795
- VPS5: null, homozygous diploid, systematic mutation set, MUC7 12-mer, a derivative of a human cationic antimicrobial  PMID:23208710
- YPL205C: null, homozygous diploid, systematic mutation set, K. lactis zymocin; complete growth inhibition on exposure to 33% zymocin PMID:19503795
- MUD2: null, homozygous diploid, systematic mutation set, cathelicidin KR20, a derivative of a human cationic antimicr PMID:23208710
- DST1: null, systematic mutation set, Aβ42, decreased resistance to the toxicity of Aβ42, a 42 AA aggregate prone proteolytic product of the hum PMID:32054832
- YPL162C: repressible, systematic mutation set, TDP-43; human RNA-binding protein that forms inclusions and aggregates in ALS disease models PMID:23104007
- HLR1: null, classical genetics, HD53Q; Huntingtin protein, exon1 containing 53 polyglutamine repeats PMID:14657499; null, systematic mutation set, HD53Q; Huntingtin protein, exon1 containing 53 polyglutamine repeats PMID:14657499
- RTT101: null, homozygous diploid, systematic mutation set, K. lactis zymocin; complete growth inhibition on exposure to 66% zymocin PMID:19503795
- GCN4: null, classical genetics, Aβ42, increased resistance to Aβ42 toxicity, measured as a decrease in the percentage of dead cells or cel PMID:35373908
- POL32: null, homozygous diploid, systematic mutation set, MUC7 12-mer, a derivative of a human cationic antimicrobial  PMID:23208710; null, homozygous diploid, systematic mutation set, cathelicidin KR20, a derivative of a human cationic antimicr PMID:23208710; null, homozygous diploid, systematic mutation set, histatin 12-mer, a derivative of a human cationic antimicrob PMID:23208710; 1 more
